# positive regulation of chaperone-mediated autophagy

Organism: Gallus gallus
Source: Gene Ontology annotations
Aspect: biological process
Evidence codes: IEA electronic annotation

Any process that activates or increases the frequency, rate or extent of chaperone-mediated protein folding.

Genes annotated directly (1):
- PLK3 (polo like kinase 3): involved in, IEA

Identifier: GO:1904716
Synonyms: up regulation of chaperone-mediated autophagy; up-regulation of chaperone-mediated autophagy; upregulation of chaperone-mediated autophagy
Parent terms: is a positive regulation of autophagy; is a positive regulation of protein catabolic process; is a regulation of chaperone-mediated autophagy
Regulates: positively regulates chaperone-mediated autophagy
